GO term: negative regulation of nematode larval development
Species: Caenorhabditis elegans
Database: Gene Ontology annotations
Description: Any process that decreases the rate, frequency, or extent of nematode larval development, the process whose specific outcome is the progression of the nematode larva over time, from its formation to the mature structure. Nematode larval development begins with the newly hatched first-stage larva (L1) and ends with the end of the last larval stage (for example the fourth larval stage (L4) in C. elegans). Each stage of nematode larval development is characterized by proliferation of specific cell lineages and an increase in body size without alteration of the basic body plan. Nematode larval stages are separated by molts in which each stage-specific exoskeleton, or cuticle, is shed and replaced anew.
Identifier: GO:0061064
Parent terms: is a negative regulation of post-embryonic development; is a regulation of nematode larval development
Regulates: negatively regulates nematode larval development
Child terms with annotated genes: negative regulation of vulval development (44); negative regulation of dauer larval development (21); negative regulation of nematode larval development, heterochronic (1)
Aspect: biological process
Evidence codes: IMP mutant phenotype

Genes annotated directly (4):
- gen-1 (GEN1 Holliday junction resolvase homolog): involved in, IMP PMID:22927825
- xpf-1 (DNA repair endonuclease XPF): involved in, IMP PMID:22927825
- slx-1 (Structure-specific endonuclease subunit SLX1 homolog): involved in, IMP PMID:22927825
- ins-39 (INSulin related): involved in, IMP (happens during WBls:0000024) PMID:38769103

Further genes annotated to more specific terms (66):
apr-1 ark-1 C17G10.13 chd-3 daf-1 daf-11 daf-14 daf-2 daf-25 daf-28 daf-4 daf-7 daf-8 dpl-1 dpy-22 efl-1 egl-3 egl-4 ets-6 F19F10.11 gcy-12 gei-4 gon-14 hda-1 hpl-1
hpl-2 ins-2 ins-3 ins-35 ins-4 ins-6 ivph-3 kpc-1 let-418 lin-13 lin-14 lin-15A lin-15B lin-29 lin-35 lin-37 lin-38 lin-42 lin-52 lin-53 lin-54 lin-8 lin-9 met-1 met-2
mgrn-1 mig-32 pry-1 rad-54.L2 sdz-19 sft-4 sli-1 spat-3 sra-13 swsn-1 tam-1 tra-4 trr-1 ubh-1 Y32B12B.4 ZK662.5
